r7 part of the nucleus of Roller
Mus musculus, Enrichr library Allen Brain Atlas

Set type: genes expressed above or below the brain average in a brain structure
Resource: http://www.brain-map.org/

Up-regulated or higher (301):
Aard, Abhd10, Acad8, Acadl, Ace, Acp6, Acsm5, Adamts10, Adamts12, Adm, Agpat3, Akr1d1, Ankrd55, Ano2, Antkmt, Apobr, Aqp5, Aqp9, Arhgap28, Asb14, Asnsd1, Atmin, Atp5mc1, Atp8a2, Avpr1a,
AW554918, B3gnt8, Baz2b, Bdkrb2, Bivm, Bola1, Btd, Btk, C10ORF11, C1qtnf3, C2ORF57, C2ORF88, C8ORF74, Capza3, Ccdc127, Ccdc61, Cd302, Cd80, Cdc25a, Cdca4, Cdhr3, Cdkn2b, Cfap68, Cib3, Cisd3,
Cldn8, Clybl, Cmtm4, Cnga4, Col13a1, Col24a1, Coq4, Cox16, Cradd, Crat, Crh, Crtap, Csrp2, Cstb, Ctrl, Cxcl10, Daam2, Dctd, Dgat1, Dgka, Dgkq, Dhx29, Dlx5, Dmrt3, Dnajb7,
Dnajc16, Dnajc5b, Dppa4, Dpysl4, Dsc2, Dtd1, Edaradd, Eddm3b, Edil3, Efhd1, Ehmt1, Eif3f, Elf2, Elf4, Elovl1, Elovl7, Entpd2, Esrrb, Etfrf1, Exoc5, Exog, Eya4, Fabp5, Fam124b, Fam76b,
Fbln7, Fbxw8, Fdft1, Fez2, Fggy, Fktn, Folr2, Frrs1, Frs3, Fxyd3, G2e3, Galm, Gas2l1, Gba1, Gbx2, Gcnt3, Gfra3, Gin1, Glyat, Gmps, Gng11, Gnmt, Gpr137, Gpr141, Gpr62,
Gpr82, Grin3b, Gzmk, H1f8, Hapln2, Hax1, Hcrtr2, Hlx, Hmmr, Hsd17b2, Ifngr1, Il17rc, Il7r, Impg1, Iqch, Irf7, Isg20, Itga11, Jak1, Kcnj8, Kctd10, Kctd19, Kifc3, Klhl15, Lama1,
Ldlr, Lgals3bp, Lhx5, Lias, Lmx1b, Lnx1, Lrat, Lrp2bp, Lysmd3, Mab21l2, Mafg, Map2k3, Mapk12, Mast4, Mcm6, Meox1, Mex3a, Mgp, Micall2, Mmaa, Mrpl13, Mrps2, Mrps22, Msr1, Msto1,
Musk, Myh7, Myl12b, Myom3, NAT6, Nbr1, Ncoa4, Ninl, Nlrx1, Nobox, Nox1, Npas1, Npc2, Nxn, Ofd1, Or10j5, Or13a1, Or2b11, Or51d1, Or52d1, Ostn, Otos, Otub2, Pank4, Parvg,
Pax8, Pcdhga2, Pcnx3, Pcsk4, Pdcd6, Pdlim2, Pdss2, Phkb, Pi4k2a, Pigm, Pkdrej, Pkhd1l1, Pla1a, Plaat3, Plcd4, Plk3, Plxna3, Pnma5, Pnrc1, Polr2b, Pon3, Pot1a, Ppp1r14b, Prr16, Prss56,
Psma8, Ptpn18, Pyy, Rabl2, Rassf2, Rgs1, Riiad1, Rnf115, Rnf151, Rnft2, Rpl3l, Rtl5, Runx1, Sack1h, Sacm1l, Sectm1b, Sell, Sema3b, Serpina11, Sfn, Sfrp2, Sgpp1, Slc2a2, Slc33a1, Slc36a4,
Slc45a3, Slc50a1, Sncg, Snx22, Snx32, Snx6, Spag1, Spats1, Spint4, Srd5a3, Srprb, Sspo, Stx19, Sulf1, Sumo3, Taar6, TAS2R41, Tbck, Tcf19, Terb1, Tgfb3, Timd4, Timm22, Timp1, Tle2,
Tmco1, Tmem41b, Tmf1, Tnk2, Tph2, Traf5, Trmt112, Tshz2, Tspan17, Tspyl5, Ttc34, Ttll10, Ube3c, Ucn3, Upk1b, Vapb, Vpreb3, Vps18, Vsx2, Wee2, Wnt7a, Zbtb33, Zc3h8, Zdhhc21, Zfp622,
Zfyve19

Down-regulated or lower (299):
Acot2, Adad1, Aebp2, Agbl3, Agxt, AIM1, Angel1, Ankdd1b, Apoa1, Araf, Arhgap45, Arid3a, Arsj, Atf7ip, Atp23, B9d1, Bcap29, Bet1l, Bmp15, Bpifb6, Brdt, Brox, Bsnd, Bspry, C10ORF32,
C11ORF30, C11ORF49, C14ORF39, C1ORF56, C1qtnf2, C1rl, C6ORF15, C9ORF152, Casp3, Casr, Casz1, Cbx4, Ccdc12, Ccdc158, Ccdc17, Ccnb3, Cd151, Cd2, Cd209b, Cd3d, Cdca3, Cdh26, Cdk5r2, Cdx1, Cenpi,
Chst4, CHST6, Chtf8, Cidea, Cidec, Cirbp, Cldn19, Clip1, Cpped1, Cpt1b, Crb2, Csn3, Cst5, Ctdspl2, Ctps2, Ctsh, Ctsw, Dapl1, Dcaf15, Dclre1b, Dctn2, Ddah1, Ddx46, Dhx34, Dkc1,
Dlgap5, Dppa5a, Dpy19l2, Drd3, Dsg3, Dtx2, Dvl2, Emilin1, Eng, Epx, Eri2, Etv1, Exoc3l2, Fam167b, Fam32a, Fam89a, Fbxl8, Fbxo4, Fcmr, Fcrl5, Fgg, Fkbp14, Fkrp, Fndc7, Foxp4,
Ftsj1, Gas7, Gatd1, Gdpd2, Gga1, Glmn, Glod5, Gna15, Gpr156, Grm8, H2az2, Hal, Hddc3, Heca, Hipk4, Htra3, Hycc2, Iapp, Il12a, Il25, Irf8, Isl2, Itk, Kbtbd4, Kcnj9,
Kcns2, Kctd15, KIAA1324, Krt16, Krt39, Lhfpl4, Lilra5, LOC728637, Lrit1, Lrrc32, Lrrc39, Lrrc3b, Lsm1, Lsm6, Ly6d, Lyrm2, Malt1, Marchf3, Mboat2, Med13l, Med30, Mis12, Mmp13, Morc1, Mpig6b,
Mpp3, Mpv17l2, Msc, Mst1r, Mybph, Myl1, Nags, Narf, Neil3, Nemp1, Neurod2, Nfe2, Nhej1, Nherf1, Nnmt, Nqo2, Nr1i2, Nrap, Ntn1, Ocrl, Or10p1, Or1q1, Pabpc5, Parp8, Pcdha7,
Pcdhga9, Pde8b, Pdia5, Pdlim4, Pdlim5, Pdxp, Pdyn, Pdzd8, Pex7, Pgls, Piga, Pigs, Pik3c2g, Pik3cg, Pkd1l3, Pla2g1b, Pla2g5, Plxdc1, Pole2, Polr2d, Ppp1r3c, Prm3, Prrc1, Prss46, Prss58,
Psmb8, Ptchd3, Pth2r, Ptk2, Pus7, Rab23, Rad54l2, Rarres1, Rbm28, Rbm8a, Rccd1, Rcn3, Rfc2, Rgmb, Rhbg, Ripk1, Ripk3, Rnase10, Zfp36, Rnft1, Rpl27, Rsf1, Rsph14, Rtbdn, Rtkn2,
Scly, Scn5a, Sh3bp2, Siglec1, Sil1, Sirt7, Slc16a11, Slc19a3, Slc23a1, Slc25a40, Slc30a2, Slc33a2, Slc34a2, Slc35f4, Slc39a4, Slc3a1, Slc7a7, Smyd5, Snai3, Spata2l, Sphk2, Stk26, Syt6, Taf6l, Tbc1d10a,
Tbx19, Tecta, Tert, Tex13a, Tgm4, Thbs1, Them5, Tia1, Tm9sf1, Tmem116, Tmem150a, Tmem179b, Tmem229a, Tmem86a, Tnfaip3, Tnfrsf17, Toe1, TPD52L3, Tpk1, Trim47, Trim60, Trip13, Ttll8, Twsg1, U2af2,
Ugt3a1, Unk, Usp27x, Usp30, Usp36, UTP14C, Vgll1, Vps13c, Wdr72, Wipi1, Wwc2, Xrcc2, Zbtb12, Zc3h10, Zc3h12a, Zfp335, Zfp46, Zfp553, Zfp638, Zfp692, Zfp775, Zgpat, Zmiz1, Zmynd10
